# SH3GL2

Organism: Homo sapiens
Source: Harmonizome dataset Pathway Commons Protein-Protein Interactions
Set type: interacting protein
Association: protein-protein associations from low-throughput or high-throughput protein-protein interaction data
Measurement: association by data aggregation

SH3-domain GRB2-like 2.  (NCBI Entrez Gene Database, 6456)

Genes (627):
HAX1, BLOC1S2, PSEN1, SART3, DNM1L, FLNA, ITSN1, SGK3, ASAP1, NIBAN2, RRAS, STX12, ARHGEF2, VPS18, ARL2, OSBPL11, RDX, PTPN9, TRIM28, GOLGA7, CBLB, TKFC, SFT2D2, CALR, GRTP1,
RIN1, VPS35, ERBB3, WNK1, DYNC1LI1, IPO11, RAP1GDS1, SEC61A1, LANCL1, PHLDA2, SEC31A, JAK1, ZNF580, TSC1, CLEC3B, TBC1D1, TBC1D10B, AP2A2, MAPK1, COMMD5, EXOC7, APEX1, TPM3, KPNB1, ACTB,
SYNJ1, TUBGCP2, ANXA6, ACTG1, RAB7A, ANXA2, STK39, KLC4, NEK6, ATP6V1B2, VPS33A, RPS6KA4, ADRM1, SCARB2, IGHM, ATP6V1H, IPO5, FGD4, ERGIC1, STIP1, SEPTIN8, CIB1, ACTN1, LASP1, RIC8A,
ZNF219, XPOT, STAT5A, SEL1L, MAP2K2, MYH9, COPE, RAB11A, GOSR1, CISD2, ARFGEF1, HIP1R, VAC14, RANGAP1, ANXA9, PTPN23, OSBPL8, GPRC5A, TFRC, PDZD8, HTT, MVP, LAMTOR3, RANBP1, CSE1L,
SCYL1, ARHGDIB, EZR, MAP2K3, TSG101, RAB1B, LAMP2, ATP6V1A, COG3, GOPC, CKAP5, PDCD6IP, NCSTN, CD2AP, RINT1, SH3GL3, NAPG, MOB1B, PCTP, VPS33B, IRF9, RHOA, ARHGAP17, ATXN2, PAK2,
NAGLU, WASH2P, MAPK14, NEU1, MTOR, SYN1, PRR14, ABI1, CHEK1, TLN1, COG5, XPO5, KIF5B, PLAA, STAM, RAP1A, FCSK, RALB, GSK3B, SNX15, VPS39, PTK2, VPS45, TBC1D9B, CLASP2,
SEC61G, DYNC1H1, TBC1D15, PCYOX1, KIF11, RPS6KA1, ARHGAP8, LRRK2, SNX3, LGALS4, EMD, RIGI, SNX5, C8G, SEPTIN2, LYN, CAPZA2, HLA-DQA1, GOLPH3, OSBP, SLC30A9, YKT6, GOSR2, LSG1, DYNC1I2,
PRKDC, ARHGEF1, EXOC2, SEPTIN10, EXOC1, LAMP1, SNX12, AXIN1, PLIN3, ZWILCH, GOLT1B, PICK1, RAB2A, FLNB, MAPK8, PDCD10, MYO6, AP2B1, NEK9, FLII, CLTA, VASP, SEC61B, SNX9, ARAP3,
KHDRBS1, UNC93B1, WDFY3, GNAQ, ZW10, DNM2, AMPH, ANKFY1, ATP6V0C, NCAPG, FLNC, USE1, ATP6V1C2, TJP2, TAOK3, MVB12A, CDK5, TELO2, COPZ1, RAP2B, BIN1, FIG4, RALA, DNAL4, EGF,
CASK, CAND1, RAB8A, EPB41L2, AGK, DNM1, UBXN1, SETD3, PDCD4, SMAD2, USP9X, XPO4, GAPVD1, SNX27, DPYSL4, LEMD3, VSNL1, DYNLL1, REPS1, RHOG, PDS5B, RAB9A, ARHGAP18, CDC23, CTSA,
PPP1R21, ARAF, EXPH5, EXOC3, ARHGEF10L, STX7, VPS26A, IFRD1, EXOC6, RAB1A, CPLX1, TNPO1, FGD3, GAPDH, COPB2, STAT3, TBC1D17, PMF1, VPS37B, DOCK1, RAB25, VPS36, IQGAP1, DYNC1LI2, SMC3,
SDF4, RRAS2, ROCK2, AP1S1, RCC2, CDIPT, SNX6, TAOK1, ADAM9, SIGMAR1, STARD7, PIK3R1, GADD45GIP1, SACM1L, SNX1, NF2, TERF1, AP3B1, SCAMP1, VAPA, STX18, XPO1, ERLIN2, ARL6IP1, PLEKHF2,
PRKAA1, EPB41L5, ACAP2, STK38, TXLNA, COG4, ANAPC7, STAT1, YIF1A, SMAD4, ARF1, MYL6B, SNX7, PPP2R1B, LDHB, SET, ARCN1, PTK2B, SNF8, CD9, MAPK3, RAB3GAP2, MAST2, REPS2, PSAP,
RABL2A, CAB39, ADAM15, SH3GLB1, EHD1, BLOC1S4, RAB13, VPS11, SCAMP2, KNTC1, CLTC, HAUS3, CDC42, RHEB, HOOK2, AHNAK, PPP2R1A, FNTA, IL6, CLPB, VRK1, PLEKHA1, PPL, PACSIN2, SH3GL1,
APP, GBF1, MSN, APPL2, MON2, IST1, CSNK2A2, IQGAP2, MCM2, MYOF, SH3KBP1, ACSF2, ABR, RMND1, ANP32B, PLEK2, DOCK5, MAP2K4, ENO1, RSU1, WASHC5, ELMO3, ATP6V1C1, WASHC4, SCFD2,
ARFGEF2, DIAPH1, XPO7, AP2M1, SHD, PTPN1, SPC25, PGAM5, GM2A, URGCP, SNX13, PPP5C, ZFPL1, COPB1, DUSP3, GPA33, RAB5C, ERGIC2, CUX1, PRKAR2A, ARL8B, SMC1A, STXBP2, GSTM3, NKIRAS2,
ARNT2, MOSPD2, NF1, LCP2, TGFBRAP1, RUFY1, SEPTIN7, SNTB2, SYNJ2BP, CDC42SE2, ZXDC, SYNM, DPPA4, OSBPL3, CABIN1, STEAP3, CDC42BPB, PPP2R2A, STAT6, SNAPIN, GCH1, PAXIP1, PRKAG1, TRAPPC4, EGFL6,
RACK1, TRAPPC5, DGKQ, SNX2, AP3S1, ANXA11, STX5, LIN7C, RAN, BLOC1S1, MYL6, SELENBP1, MET, USO1, SH3GLB2, ITPK1, ATR, GBA1, DYRK1A, SCAMP3, VPS51, RAB20, TYMS, RAB21, PRKAB1,
WLS, FNBP1L, PPT1, ECSIT, RAB43, STOML2, STX17, TAGLN2, VTA1, NUDC, SCAMP4, PTP4A1, SEPTIN11, MAP4K3, GTPBP1, VAMP3, CBL, EXOC4, DYNLRB1, CLCN7, DCTN2, PLCB3, HAUS1, PLEC, VPS28,
ITCH, CAPZA1, GALC, NRAS, MYH14, SYK, TTI1, SNX4, RAB5B, SLC17A7, TTC19, STAT5B, HIP1, SRP68, ROCK1, ILK, SRP72, RAC1, CD46, ERH, RPS6KA5, RHOT2, CHP1, TNFAIP8, CASP10,
PHLDA3, AP3M1, EHD4, UBQLN2, CFL1, ATG3, PTPN6, CHMP6, RAB5A, NSF, CHMP2A, ACTN4, MAD2L1, AP2A1, NEDD1, PCNA, PPM1B, PDS5A, ADRB1, UBC, TRAPPC3, TMEM108, SEC22B, ADAM19, CSNK1D,
GNA11, DTNBP1, ERBIN, TAP2, ARHGAP1, BCAP31, UBE2O, LRBA, ARL15, SH2D3A, STXBP3, HLA-B, SNX14, VPS25, HGF, PKM, HOOK1, RBX1, VPS16, DOP1B, PITPNM1, SNX17, PPP6R1, MAPK13, MAPKAPK2,
VPS29, MAP1S, TAP1, RB1, FERMT1, EXOC5, RAB35, VAPB, BNIP1, DACT1, SRP14, ATP6V1D, GDI2, PHF2, CSK, STX3, RAB18, STX4, SEPTIN9, SPTBN1, PITPNA, CALM1, RHOT1, EPHB2, PHGDH,
ARF6, DNM3, NAAA, ATP6V1E1, SNAP23, SYNJ2, LDHA, MX1, EXOC8, SKP1, RAC2, RAB15, CDK11A, SMC4, SH3BP1, C11ORF48, NAPA, BAIAP2, GOLPH3L, TNK1, SNAP29, TMED1, TIAM2, GOLIM4, DLGAP4,
PLA2G4A, TBC1D4, HGS, CLN5, PPP1CA, RHOF, CYFIP1, OXSR1, PIK3R4, RPS6KA3, KLC1, TM9SF1, KLC2, WDFY1, AP3D1, CDC42BPG, ARFRP1, ARL5A, VPS52, CDK1, UBQLN1, F13A1, SPTAN1, TCEA2, SNX8,
EGFR, ARHGEF26

Link: http://www.ncbi.nlm.nih.gov/gene/6456
